autosomal dominant intellectual developmental disorder 38
Xenopus tropicalis, Alliance of Genome Resources disease annotations

An autosomal dominant intellectual developmental disorder that has material basis in an autosomal dominant mutation of the EEF1A2 gene on chromosome 20q13.33.

Identifier: DOID:0070068
Synonyms: autosomal dominant mental retardation 38; autosomal dominant non-syndromic intellectual disability 38; INTELLECTUAL DISABILITY, AUTOSOMAL DOMINANT 38; MRD38; PRELDS; psychomotor retardation, epilepsy, and language disability syndrome
Parent terms: is a autosomal dominant intellectual developmental disorder
Evidence codes: IEA electronic annotation

Associated genes (1):
- eef1a2 (eukaryotic translation elongation factor 1 alpha 2): implicated via orthology, IEA based on EEF1A2 (Hsa), Eef1a2 (Mmu)
